Gymnadenia conopsea: curated Gene Ontology annotations
Source: UniProt-GOA
Evidence codes: ISS sequence or structural similarity

extracellular region (cellular component, GO:0005576)
- B5LZ79 (Defensin-like protein): located in, ISS
